Organism: Canis lupus familiaris
Source: Gene Ontology annotations
Aspect: biological process
Evidence codes: IBA biological aspect of ancestor

Genes annotated directly (1):
- SLC25A10 (solute carrier family 25 member 10): involved in, IBA

GO term: thiosulfate transport
The directed movement of thiosulfate into, out of or within a cell, or between cells, by means of some agent such as a transporter or pore.
Identifier: GO:0015709
Synonyms: thiosulphate transport
Parent terms: is a inorganic anion transport; is a sulfur compound transport
